# protein localization to centrosome

Organism: Caenorhabditis elegans
Source: Gene Ontology annotations
Aspect: biological process
Evidence codes: IGI genetic interaction; IMP mutant phenotype

A process in which a protein is transported to, or maintained at, the centrosome.

Genes annotated directly (3):
- atx-2 (Ataxin-2 homolog;Sm domain-containing protein): involved in, IGI with klp-7 (has input ebp-2) PMID:27689799
- rsa-2 (Regulator of spindle assembly protein 2): involved in, IMP PMID:25819561
- klp-7 (Kinesin-like protein): involved in, IGI with UniProtKB:G5ED29 (has input ebp-2) PMID:27689799; IMP (has input ebp-2) PMID:27689799

Identifier: GO:0071539
Synonyms: protein localisation to centrosome
Parent terms: is a protein localization to microtubule organizing center
